Set: HLA-E
Species: Homo sapiens
Database: Enrichr library BioPlex 2017
Set type: proteins that physically interact with the named protein or belong to its complex
Resource: http://bioplex.hms.harvard.edu/

Genes (33):
ASPH, ATF6, ATF6B, ATP23, BACE2, CNNM1, CNTNAP3, ECEL1, EIF2AK3, EPHB4, FCGRT, GALNT12, GAS6, HLA-B, HLA-C, HLA-F, HLA-G, HLA-H, ITGA6, LOC100507680, LRIG1, LRRC24, MAN2A2, METTL13, MGAT5,
MR1, NEK4, PBXIP1, PLXNA3, PTCD2, RTL8C, TCTN2, WDFY3
